Organism: Homo sapiens
Source: Harmonizome dataset NURSA Protein Complexes
Set type: protein complex
Association: protein-protein complex associations by identification of protein in complex recovered using IP-MS
Measurement: protein complex by immuno-precipitation followed by mass spectrometry

Genes (183):
ABI1, ACTB, ACTG1, ACTG2, AHNAK, AKAP13, ALDOA, ANXA2, ARHGEF2, BLTP3A, CAD, CAMK2D, CAPZB, CCT2, CCT3, CCT4, CCT5, CEP170, CHTF18, CKAP5, CLASP2, CLINT1, CLTC, CMIP, CNOT1,
CNOT11, CNOT9, COLGALT1, CRBN, CSE1L, CSRNP1, CTNND1, CUL2, CUL4A, CYFIP1, CYFIP2, DARS1, DBT, DCD, DDB1, DDIT4, DDX19A, DDX3X, DDX6, DIAPH1, DLAT, DLC1, DLST, DSP, DYNC1H1,
EEF1A1, EIF2B1, EIF2B2, EIF2B3, EIF2B4, EIF2B5, EIF2S1, EIF2S2, EIF2S3, EIF4A1, EIF4A2, EIF4G1, EIF4G2, ENAH, ENO1, EPRS1, EVL, FASN, FEN1, FLNA, FSCN1, G6PD, GAPDH, GCN1, GIGYF2,
GMPS, GPHN, GTF2I, HDLBP, HNRNPK, HNRNPM, HNRNPU, HSP90AA1, HSP90AB1, HSP90B1, HSPA1A, HSPA1L, HSPA2, HSPA5, HSPA6, HSPA8, HSPB1, HSPD1, HUWE1, IARS1, INF2, IPO5, IQGAP1, KIF11, KPNA2,
LARS1, LMNA, MAGED2, MDN1, NCAPD2, NCKAP1, NCOR2, NDRG1, NHSL3, NIBAN2, NPM1, NR3C1, NUP205, PABPC4, PCBP1, PCBP2, PDHA1, PDHX, PDXDC1, PFKL, PIH1D2, PLA2G4A, PLOD2, POLDIP3, PSMC2,
PSMD7, PSME3, PTBP1, PTH1R, PTPN12, QARS, RAB5C, RPA1, RPL10A, RPL13, RPL7, RPS4X, RTCB, RUFY1, RUVBL1, RUVBL2, SBNO1, SCRIB, SCYL2, SEC16A, SMC4, SNRNP200, SPACA7, SYCP2L, SYDE1,
TARDBP, TCP1, TKT, TLN1, TNPO1, TOP2A, TPI1, TPR, TRIP11, TRIP13, TUBA1B, TUBA1C, TUBA3E, TUBA4A, TUBB, TUBB2A, TUBB3, TUBB4B, TUBB6, UBA5, UBAP2L, UBB, UBE2K, UBR5, VASP,
VIM, WASF2, WDCP, WRNIP1, YBX1, YWHAB, YWHAZ, ZNF3

Gene list: BL5889 (ENAH)
